Organism: Drosophila melanogaster
Source: Alliance of Genome Resources curated wild-type expression

Genes expressed here (2):
- Ir8a (Ionotropic receptor 8a): (adult stage, in situ reporter) PMID:25412082
- Ir76b (Ionotropic receptor 76b): (adult stage, in situ reporter) PMID:25412082

Structure: adult olfactory receptor neuron Ir75b
Adult olfactory receptor neuron that expresses the Ionotropic receptor (Ir) 75b and the co-receptor Ir8a (Silbering et al., 2011; Prieto-Godino et al., 2017; Benton et al., 2025). It innervates antennal glomerulus DL2d bilaterally (Prieto-Godino et al., 2017; Benton et al., 2025). Its dendrite transduces signals from antennal coeloconic sensillum ac3 type I (Prieto-Godino et al., 2017). It responds to carboxylic acids and aldehydes (Prieto-Godino et al., 2017; Benton et al., 2025). It develops from an Nab precursor (Benton et al., 2025). There are around 8 of these cells on each side (Schlegel et al., 2021; Benton et al., 2025).
Identifier: FBbt:00110016
Synonyms: Ir75b ac3I; ORN (DL2d); ORN Ac3IA; ORN_DL2d
Parent terms: is a antennal olfactory receptor neuron of coeloconic sensillum; is a bilateral antennal lobe receptor neuron
